# BL5622 (AKAP1)

Organism: Homo sapiens
Source: Harmonizome dataset NURSA Protein Complexes
Set type: protein complex
Association: protein-protein complex associations by identification of protein in complex recovered using IP-MS
Measurement: protein complex by immuno-precipitation followed by mass spectrometry

Genes (74):
ABHD14B, ACTG1, AKAP1, ATXN10, C4B, CALML5, CCT2, CCT3, CCT8, CDH23, CHAT, CNOT1, COPZ1, CTDP1, DNM1L, DSP, EDC4, EEF1A1, EEF1A2, EEF1E1, EEF1G, EIF3M, EIF4A2, EIF4G1, ERBB2,
FASN, FHL3, GCN1, HSP90AA1, HSP90AB1, HSPA1B, HSPA1L, HSPA2, HSPA5, HSPA6, HSPA8, HSPB1, HSPBP1, HUWE1, JUP, KIF2A, KIF2C, KIF5C, L3MBTL1, LGALS7B, LOC284009, LRRC40, MYL6, NDRG1, PCBP2,
PCMT1, PCMTD1, PHGDH, PRKAR2A, RAB35, RASAL1, RPL11, RUVBL2, SAR1A, SCYL1, SERPINC1, SHC2, SPICE1, TOGARAM1, TRIM69, TRIP13, TUBA1C, TUBA3E, TUBB, TUBB2A, TUBB4B, TUBB6, TUBB7P, VIM
